# negative regulation of lipid metabolic process

Organism: Rattus norvegicus
Source: Gene Ontology annotations
Aspect: biological process
Evidence codes: IEA electronic annotation; ISO sequence orthology

Any process that stops, prevents, or reduces the frequency, rate or extent of the chemical reactions and pathways involving lipids.

Genes annotated directly (2):
- Apoe (apolipoprotein E): involved in, IEA
- Ccdc3 (coiled-coil domain containing 3): involved in, IEA; ISO

Genes annotated directly: involved in, ISO (4):
Apoc2 Apoc3 Apoc1 Il1b

Further genes annotated to more specific terms (134):
Abca2, Acacb, Acadl, Acadvl, Adora1, Adra2a, Akr1c3, Akt1, Alk, Angptl4, Apoa2, Apobec1, Apod, Appl2, Asxl3, Atg7, Atp1a1, Bmp2, Bmp5, Brca1, Bscl2, Ccnc, Cdk8, Ceacam1, Ch25h,
Chlsn, Cidea, Cidec, Cnr1, Cop1, Crtc3, Cyp7a1, Dbi, Dcaf5, Dgat2, Dkk3, Dkkl1, Endou, Erlin1, Erlin2, Esr1, Etfbkmt, Fancd2os, Fgf19, Fmc1, Fmo1, Fmo2, Fmo4, Gfi1, Ggcx,
Gimap5, Gper1, Gpld1, Hcar1, Hcar2, Hrh1, Idi2, Idi2-ps1, Ins2, Insig1, Insig2, Kif12, Klhl25, LOC134482631, LOC134482634, LOC134482635, LOC134484812, Lpcat1, Lpin1, Malrd1, Marchf6, Mfsd2a, Mir1, Mir132, Mir185,
Mir192, Mir199a2, Mir1a-1, Mir204, Mir206, Mir214, Mir27a, Mir27b, Mir30c1, Mir30c2, Mir33, Mir342, Mir9-1, Mir9-2, Mir9-3, Mir98, Mup4l1, Ncor1, Nfkb1, Nr0b1, Nr1h4, Obp2a, Ormdl1, Ormdl2, Ormdl3,
Pak4, Pde3b, Pde8b, Pdgfa, Pdgfb, Pibf1, Pik3cg, Pink1, Plin1, Plin5, Prkaa1, Prl, Prmt3, Prox1, Rest, Serpina12, Sik1, Sirt1, Sirt4, Slc22a13, Snai1, Snai2, Sorl1, Sox9, Sphk1,
Srebf1, Tmx1, Tnf, Trib3, Ubr4, Ugt1a8, Ugt1a9, Wdtc1, Wnt4

Identifier: GO:0045833
Synonyms: down regulation of lipid metabolic process; down-regulation of lipid metabolic process; downregulation of lipid metabolic process; negative regulation of lipid metabolism
Parent terms: is a negative regulation of metabolic process; is a regulation of lipid metabolic process
Regulates: negatively regulates lipid metabolic process
Child terms with annotated genes: negative regulation of isoprenoid metabolic process (2); negative regulation of fatty acid metabolic process (49); negative regulation of steroid metabolic process (41); negative regulation of lipid catabolic process (33); negative regulation of lipid biosynthetic process (85); negative regulation of lipoprotein lipid oxidation (1); negative regulation of triglyceride metabolic process (22); negative regulation of phospholipid metabolic process (8)
